Set: mcm3
Species: Homo sapiens
Database: Harmonizome dataset GeneRIF Biological Term Annotations
Description: minichromosome maintenance complex component 3. The protein encoded by this gene is one of the highly conserved mini-chromosome maintenance proteins (MCM) that are involved in the initiation of eukaryotic genome replication. The hexameric protein complex formed by MCM proteins is a key component of the pre-replication complex (pre_RC) and may be involved in the formation of replication forks and in the recruitment of other DNA replication related proteins. This protein is a subunit of the protein complex that consists of MCM2-7. It has been shown to interact directly with MCM5/CDC46. This protein also interacts with and is acetylated by MCM3AP, a chromatin-associated acetyltransferase. The acetylation of this protein inhibits the initiation of DNA replication and cell cycle progression. Two transcript variants encoding different isoforms have been found for this gene. [provided by RefSeq, Jul 2012] (NCBI Entrez Gene Database, 4172)
Set type: biological term
Association: gene-biological term associations from literature-supported statements describing functions of genes
Measurement: association by literature curation

Genes (14):
- RBM3 (RNA binding motif protein 3)
- RPN2 (ribophorin II)
- MCM7 (minichromosome maintenance complex component 7)
- MCMBP (minichromosome maintenance complex binding protein)
- MCM2 (minichromosome maintenance complex component 2)
- CDK2 (cyclin dependent kinase 2)
- MCM3 (minichromosome maintenance complex component 3)
- CDK4 (cyclin dependent kinase 4)
- GSTM3 (glutathione S-transferase mu 3)
- MCM4 (minichromosome maintenance complex component 4)
- EIF3A (eukaryotic translation initiation factor 3 subunit A)
- CDK1 (cyclin dependent kinase 1)
- MKI67 (marker of proliferation Ki-67)
- MCM3AP (minichromosome maintenance complex component 3 associated protein)
